# GO0031016 pancreas development

Organism: Rattus norvegicus
Source: miEAA, miRWalk GO mature

microRNAs (2):
- rno-miR-9a-5p
- rno-miR-31a-5p
